Organism: Homo sapiens
Source: Human Phenotype Ontology gene annotations

Genes with this phenotype in their diseases (3):
- CASP14 (caspase 14): Autosomal Recessive Congenital Ichthyosis 12 (OMIM:617320)
- CYP4F22 (cytochrome P450 family 4 subfamily F member 22): autosomal recessive congenital ichthyosis 5 (OMIM:604777, 5/5)
- SPINK5 (serine peptidase inhibitor Kazal type 5): Netherton syndrome (OMIM:256500, 1/1)

Phenotype: White scaling skin
Identifier: HP:0040190
Synonyms: White scaly skin
Parent terms: is a Scaling skin
